presynaptic membrane assembly
Macaca mulatta, Gene Ontology annotations

The aggregation, arrangement and bonding together of a set of components to form a presynaptic membrane, including any proteins associated with the membrane, but excluding other cellular components. A presynaptic membrane is a specialized area of membrane of the axon terminal that faces the plasma membrane of the neuron or muscle fiber with which the axon terminal establishes a synaptic junction.

Identifier: GO:0097105
Synonyms: pre-synaptic membrane assembly
Parent terms: is a membrane assembly; is a presynaptic membrane organization; part of presynapse assembly
Child terms with annotated genes: neurexin clustering involved in presynaptic membrane assembly (1)
Aspect: biological process
Evidence codes: IBA biological aspect of ancestor; IEA electronic annotation; ISS sequence or structural similarity

Genes annotated directly (5):
- NLGN3 (neuroligin 3): involved in, IBA
- NLGN1 (neuroligin 1): involved in, IEA
- NLGN4X (neuroligin 4 X-linked): involved in, IEA
- NLGN2 (neuroligin 2): involved in, IEA
- LRP4 (LDL receptor related protein 4): involved in, IEA; ISS
